ZNF804B (zinc finger protein 804B)
Homo sapiens, ChEA3 tissue library, fibroblast

Content: genes co-expressed with the factor in samples of this tissue

Co-expressed genes (300):
RPSAP34, MIOXP1, LACTBL1, BPIFB6, CRISP1, DEFB132, DSPP, GPR42, LCN8, P2RY10BP, CYP2C19, SIGLEC12, HSD3BP2, CT476828.21, CT476828.5, CST9, BNIP3P41, STRCP1, KRT18P50, TLR12P, FABP3P2, OR11H2, OR2G6, ZNF541, RP11-815J4.5,
ZNF646P1, OR1M1, C16orf78, IFNL3, RAD54L2, THEMIS3P, NCR2, APCS, FAM47A, OR2AP1, RP11-380D15.2, TRPV5, KRT125P, MTND2P18, NPAP1P4, OR6B3, RP11-59D5__B.3, PPP1R2C, MARVELD2, HDGFL1, RP11-501H19.2, RFPL3, RP11-692E14.1, VN1R36P, ANKRD66,
GAS2L1P1, DNAJB8, DUX4L19, RP11-434H6.2, AC092638.1, LIPT1P1, OR5BL1P, GRAMD4P2, SCGN, PASD1, SLC34A1, ABCD1P2, IL17A, RP11-179G8.1, PIGPP4, IFNA16, RP11-170L3.7, SAGE3P, HIRAP1, UGT2B29P, AP000403.3, RP11-182E14.1, OR13A1, AC018880.1, ITIH6,
C1QL1P1, RP11-768G3.1, SPATA31D3, OR51L1, CLUHP11, OR6C75, NDUFS5P4, RP11-534P19.1, RP11-468N14.5, RP11-88L20.1, AC005255.6, MTND1P28, CARTPT, NXF2B, AC136352.1, OR5M3, OR5T3, GARIN3, FTHL17, USP17L27, USP17L28, USP17L29, USP17L30, PNPT1P2, RP11-589N15.1,
MARK2P13, MTND3P13, RP11-282M24.1, OR10G6, GLUD1P9, RP11-626K17.5, OR7G2, NIP7P1, OR14C36, OPN1MW3, SLC2A7, NLRP2B, OR8A2P, OR2T6, AC093063.2, FATE1, MTND4P5, OR5AC4P, SPO11, MTND5P35, OR5BB1P, SPZ1, RP11-399F4.1, RP11-334E6.4, LYZL2,
FMO10P, FAM166AP6, CCR2, RPL32P35, OR4F7P, LILRA1, OR4Q1P, LONRF2P2, RP11-50I19.1, GFRA4, SLC22A12, HORMAD2, TMPRSS11GP, IRF5P1, OR1I1, RP4-591B8.3, FAM24A, PABPC1P8, TRPC2, RP11-358N4.6, SLC20A1P3, MED15P8, POM121L3P, NPAP1P6, RP11-746P2.6,
UBTFL1, PAWRP1, CASR, MTND4P27, PRAMEF22, SPATA31D4, EI24P3, GUCY2F, RP11-366M4.19, KLK15, RP11-402P6.2, POTEA, RNF152P1, SPATA31A6, GTF2F2P2, PRAMEF34P, ADAM2, SLC10A2, RP11-16P20.2, BMP6P1, TRIM60P15, RP11-126O22.9, TRIM60P13, RP11-342M1.6, TRAV3,
LYPLA1P1, AKAP4, OR52N3P, AC090954.5, LA16C-60G3.6, RP11-548K12.5, PPIAP17, VN2R1P, PRR35, FMR1NB, GOLGA8EP, RPSAP68, TMEM174, SPATA31F2P, MGAM2, RP11-41L14.1, FAM187B2P, ACTL9, RP11-104H15.12, RP11-104C4.2, FABP9, POM121L1P, CRP, MAGEB1, VN2R3P,
KRTAP10-7, TCP11X2, OR6C3, OTP, OR8C1P, AGR3, ELOA3DP, RP3-477O4.5, RP11-457I16.4, OR51I2, DUX4L18, CTAGE16P, PUDPP3, RP11-813B8.1, BRS3, CROCCP1, RP11-339F13.2, PRAMEF15, CICP5, AQP2, KNCN, VWC2L, OR4K15, LOXHD1, RP11-314A15.3,
SPRR2B, CTD-2014B16.1, RP3-431A14.4, OR2AG1, TLK1P1, APOA5, RARRES2P1, DUX4L28, EIF4A3P1, CICP13, KRTAP9-12P, LGALS9B, PPP1R26P3, TSPO2, FOXD4L6, BPIFA4P, CTD-2649C14.1, PARVG, RP11-344N17.9, SUPT20HL2, RP11-131O15.2, AVPR2, C11orf40, DUX4L34, AC018892.9,
CTD-2501O3.2, ZNF705G, OR6C73P, PDHA2, TMEM82, BX842568.2, RP11-216N14.5, OR2AH1P, LL22NC03-88E1.17, KYNUP2, RAB28P2, RP11-64C12.7, MROH4P, UMOD, HK3, AC013444.1, IL17REL, OR5B19P, RP11-433P17.1, ENPP7P11, OR52N4, ADAM20P3, RP13-146A14.1, RP11-486O13.5, MS4A14,
ACY3, LPA, APOC2, RP11-746P2.3, RP11-338N12.1, NLRP6, RP11-275N1.3, RP11-529A4.15, ENTR1P1, CTD-3073N11.7, KRTAP8-3P, OR5BM1P, WBP1LP11, IGKV2OR22-3, ZSWIM5P3, RP11-684B2.5, HSFY1P1, IGHV3OR16-7, PNMA5, RP11-93B21.1, MTND1P24, RP4-552O12.1, TEKT1, ZNF114P1, GSX1
